embryo
Drosophila melanogaster, Alliance of Genome Resources curated wild-type expression

An organism that is undergoing embryogenesis (Campos-Ortega and Hartenstein, 1997). Embryogenesis begins with a fertilized egg, and finishes with hatching at the end of embryonic stage 17 (Campos-Ortega and Hartenstein, 1997).

Identifier: FBbt:00000052
Parent terms: is a organism
Child terms with annotated genes: cleavage stage embryo (3); ventral midline of embryo (317); cephalic furrow (104); embryonic tagma (723); parasegment (43); embryonic segment (255); developing embryonic structure (4119); fertilized egg (1); pre-blastoderm embryo (167); blastoderm embryo (354); gastrula embryo (1201); extended germ band embryo (2818); dorsal closure embryo (1940); late embryo (231); presumptive embryonic salivary gland (398)
Further genes annotated only to more specific terms: 4338

Genes expressed here (24):
- mirr (mirror): (embryonic stage 12, RNA in situ) PMID:9136934; (embryonic stage 15, RNA in situ) PMID:9136934; 14 more
- Wnt2 (Wnt oncogene analog 2): (embryonic stage 11, northern) PMID:1425336; (embryonic stage 10, northern) PMID:1425336
- CG11825 (uncharacterized protein): (embryonic stage 2, RNA in situ) PMID:23841016; (embryonic stage 1, RNA in situ) PMID:23841016
- Fer2LCH (Ferritin 2 light chain homologue): (embryonic stage 4, RNA in situ) PMID:17603097
- Tm1 (Tropomyosin 1): (embryonic stage 4, RNA in situ) PMID:7958428; (embryonic stage 4, in situ reporter) PMID:7958428
- CG13712 (uncharacterized protein): (embryonic cycle 14, RNA in situ) PMID:14521831
- CG17734 (uncharacterized protein): (embryonic stage 1, RNA in situ) PMID:23841016; (embryonic stage 2, RNA in situ) PMID:23841016
- Septin5 (Septin 5): (embryonic stage 5, RNA in situ) PMID:23841016
- X11L (X11L): (embryonic stage 16, RNA in situ) PMID:23658195; (embryonic stage 17, RNA in situ) PMID:23658195
- sov (small ovary): (embryonic stage 4, RNA in situ) PMID:17923096
- tll (tailless): (embryonic stage 5, in situ reporter) PMID:8443106; (embryonic stage 5, in situ reporter) PMID:12183376; 2 more
- Nin (Ninein): (embryonic stage 4, RNA in situ) PMID:17923096; (embryonic stage 5, RNA in situ) PMID:17923096
- cpo (couch potato): (embryonic stage 12, RNA in situ) PMID:1644278; (dorsal closure stage, in situ reporter) PMID:1644278; 24 more
- amd (alpha methyl dopa-resistant): (embryonic stage 4, RNA in situ) PMID:7729591
- cnn (centrosomin): (embryonic stage 4, immunohistochemistry) PMID:17923096
- bif (bifocal): (embryonic stage 5, immunohistochemistry) PMID:11748137
- Fer1HCH (Ferritin 1 heavy chain homologue): (embryonic stage 4, RNA in situ) PMID:17603097
- aos (argos): (embryonic stage 5, RNA in situ) PMID:10477301; (embryonic stage 4, RNA in situ) PMID:10477301
- disp (dispatched): (embryonic stage, RNA in situ) PMID:10619433
- byn (brachyenteron): (embryonic stage 4, RNA in situ) PMID:10433905; (embryonic stage 5, RNA in situ) PMID:10433905
- X11Lbeta (X11Lbeta): (embryonic stage 16, RNA in situ) PMID:23658195; (embryonic stage 17, RNA in situ) PMID:23658195
- Elba3 (Early boundary activity 3): (embryonic stage 5, RNA in situ) PMID:17923096; (embryonic stage 4, RNA in situ) PMID:17923096
- spas (spastin): (embryonic stage 5, RNA in situ) PMID:12908108; (embryonic stage 6, RNA in situ) PMID:12908108
- ReepB (Receptor expression enhancing protein B): (embryonic stage 2, RNA in situ) PMID:23841016; (embryonic stage 1, RNA in situ) PMID:23841016
